EXD2
Homo sapiens, miEAA, NPInter mature

microRNAs (19):
- hsa-miR-4306
- hsa-miR-424-5p
- hsa-miR-195-3p
- hsa-miR-15b-5p
- hsa-miR-98-5p
- hsa-miR-4644
- hsa-miR-617
- hsa-miR-185-3p
- hsa-miR-381-3p
- hsa-miR-218-1-3p
- hsa-miR-1260b
- hsa-miR-300
- hsa-miR-600
- hsa-miR-497-3p
- hsa-miR-16-1-3p
- hsa-miR-503-3p
- hsa-miR-665
- hsa-miR-27b-3p
- hsa-miR-27a-3p
